# Crybg3

Organism: Mus musculus
Source: miEAA, miRTarBase mature

microRNAs (2):
- mmu-miR-15a-5p
- mmu-miR-340-5p
